Set: regulation of protein autophosphorylation
Species: Homo sapiens
Database: Harmonizome dataset GO Biological Process Annotations 2015
Description: Any process that modulates the frequency, rate or extent of addition of the phosphorylation by a protein of one or more of its own residues. (Gene Ontology, GO_0031952)
Link: http://amigo.geneontology.org/amigo/term/GO:0031952
Set type: biological process

Genes (29):
ACE ADIPOQ CAV1 CHP1 ENG ENPP1 EPHA7 ERRFI1 GFRA2 GREM1 INS JUN MRE11 MVP NBN NEK10 NGF NLRP12 PDGFA PDGFB PPP2CA RAD50 RAP2A RAP2B RAP2C
SRC TOM1L1 VEGFA VEGFC
